Organism: Homo sapiens
Source: KEA3, mentha library
Content: binding partners from mentha

Interacting proteins (33):
ABCD3 ACSL3 AFG3L2 AKAP8 APPBP2 ARAF ATP1A1 CDIPT CDKN2A CTSB EEF2 HSP90AA1 HSP90AB1 LBR LPCAT1 MCM7 NOP58 NUP188 PFKP RAF1 RBBP4 RCN1 SFXN2 SSR4 SUGP2
TECR TRABD UBL4A WDR6 YME1L1 YTHDF2 ZNF146 ZNF281

Kinase: HIPK4 (homeodomain interacting protein kinase 4)
